GO term: semaphorin receptor binding
Species: Mus musculus
Database: Gene Ontology annotations
Description: Binding to a semaphorin receptor.
Identifier: GO:0030215
Parent terms: is a signaling receptor binding
Aspect: molecular function
Evidence codes: IBA biological aspect of ancestor; IEA electronic annotation; IGI genetic interaction; IPI physical interaction; ISO sequence orthology

Genes annotated directly (12):
- Sema6b (sema domain, transmembrane domain (TM), and cytoplasmic domain, (semaphorin) 6B): enables, IPI with Plxna4 (has input Plxna4) PMID:15814794; IEA; IBA
- Sema4d (sema domain, immunoglobulin domain (Ig), transmembrane domain (TM) and short cytoplasmic domain, (semaphorin) 4D): enables, IPI with Plxnb1 PMID:22019888; IEA; IBA; ISO
- Rit2 (Ras-like without CAAX 2): enables, IEA; ISO
- Sema6a (sema domain, transmembrane domain (TM), and cytoplasmic domain, (semaphorin) 6A): enables, IPI with Plxna4 (has input Plxna4) PMID:15814794; IGI with Plxna2 PMID:18327254; IGI with Sema6a PMID:18327254; IPI with Plxna2 (has input Plxna2) PMID:18327254; 2 more
- Sema6d (sema domain, transmembrane domain (TM), and cytoplasmic domain, (semaphorin) 6D): enables, IPI with Plxna1 (has input Plxna1) PMID:17145500; IEA; IBA
- Sema3e (sema domain, immunoglobulin domain (Ig), short basic domain, secreted, (semaphorin) 3E): enables, IPI with UniProtKB:Q9Y4D7 PMID:24841563; IEA; IBA; ISO
- Trem2 (triggering receptor expressed on myeloid cells 2): enables, IPI with Plxna1 (occurs in dendritic cell) PMID:16715077
- Sema3c (sema domain, immunoglobulin domain (Ig), short basic domain, secreted, (semaphorin) 3C): enables, IPI with Nrp2 (has input Nrp2) PMID:15239958; IPI with Nrp1 (has input Nrp1) PMID:15239958; IEA; IBA
- Sema5a (sema domain, seven thrombospondin repeats (type 1 and type 1-like), transmembrane domain (TM) and short cytoplasmic domain, (semaphorin) 5A): enables, IPI with UniProtKB:Q9ULL4 PMID:15218527; IEA; IBA
- Sema6c (sema domain, transmembrane domain (TM), and cytoplasmic domain, (semaphorin) 6C): enables, IPI with Plxna1 (has input Plxna1) PMID:17145500; IEA; IBA
- Sema3a (sema domain, immunoglobulin domain (Ig), short basic domain, secreted, (semaphorin) 3A): enables, IPI with Nrp1 (has input Nrp1) PMID:15239958; IEA; IBA
- Sh3bp1 (SH3-domain binding protein 1): enables, ISO

Genes annotated directly: enables, IEA; IBA (11):
- Sema3b (sema domain, immunoglobulin domain (Ig), short basic domain, secreted, (semaphorin) 3B)
- Sema3d (sema domain, immunoglobulin domain (Ig), short basic domain, secreted, (semaphorin) 3D)
- Sema3f (sema domain, immunoglobulin domain (Ig), short basic domain, secreted, (semaphorin) 3F)
- Sema3g (sema domain, immunoglobulin domain (Ig), short basic domain, secreted, (semaphorin) 3G)
- Sema4a (sema domain, immunoglobulin domain (Ig), transmembrane domain (TM) and short cytoplasmic domain, (semaphorin) 4A)
- Sema4b (sema domain, immunoglobulin domain (Ig), transmembrane domain (TM) and short cytoplasmic domain, (semaphorin) 4B)
- Sema4c (sema domain, immunoglobulin domain (Ig), transmembrane domain (TM) and short cytoplasmic domain, (semaphorin) 4C)
- Sema4f (sema domain, immunoglobulin domain (Ig), TM domain, and short cytoplasmic domain)
- Sema4g (sema domain, immunoglobulin domain (Ig), transmembrane domain (TM) and short cytoplasmic domain, (semaphorin) 4G)
- Sema5b (sema domain, seven thrombospondin repeats (type 1 and type 1-like), transmembrane domain (TM) and short cytoplasmic domain, (semaphorin) 5B)
- Sema7a (sema domain, immunoglobulin domain (Ig), and GPI membrane anchor, (semaphorin) 7A)
